GO term: positive regulation of cell communication by electrical coupling
Species: Caenorhabditis elegans
Database: Gene Ontology annotations
Description: Any process that increases the frequency, rate or extent of cell communication via electrical coupling. Cell communication via electrical coupling is the process that mediates signaling interactions between one cell and another cell by transfer of current between their adjacent cytoplasms via intercellular protein channels.
Identifier: GO:0010650
Parent terms: is a positive regulation of cell communication; is a regulation of cell communication by electrical coupling
Regulates: positively regulates cell communication by electrical coupling
Aspect: biological process
Evidence codes: IMP mutant phenotype

Genes annotated directly (1):
- unc-1 (Band 7 domain-containing protein;Protein unc-1): involved in, IMP PMID:17658257
